Organism: Homo sapiens
Source: Harmonizome dataset NURSA Protein-Protein Interactions
Set type: interacting protein
Association: protein-protein associations by co-occurrence of proteins in complexes recovered using IP-MS
Measurement: protein complex by immuno-precipitation followed by mass spectrometry

Genes (1):
CPSF6

Gene set: ITGAM
integrin, alpha M (complement component 3 receptor 3 subunit). This gene encodes the integrin alpha M chain. Integrins are heterodimeric integral membrane proteins composed of an alpha chain and a beta chain. This I-domain containing alpha integrin combines with the beta 2 chain (ITGB2) to form a leukocyte-specific integrin referred to as macrophage receptor 1 ('Mac-1'), or inactivated-C3b (iC3b) receptor 3 ('CR3'). The alpha M beta 2 integrin is important in the adherence of neutrophils and monocytes to stimulated endothelium, and also in the phagocytosis of complement coated particles. Multiple transcript variants encoding different isoforms have been found for this gene. [provided by RefSeq, Mar 2009] (NCBI Entrez Gene Database, 3684)
Link: http://www.ncbi.nlm.nih.gov/gene/3684
